negative regulation of ubiquitin-protein transferase activity
Mus musculus, Gene Ontology annotations

Any process that stops, prevents, or reduces the frequency, rate or extent of ubiquitin transferase activity.

Identifier: GO:0051444
Synonyms: down regulation of ubiquitin transferase activity; down-regulation of ubiquitin transferase activity; downregulation of ubiquitin transferase activity; negative regulation of ubiquitin transferase activity
Parent terms: is a negative regulation of protein ubiquitination; is a negative regulation of catalytic activity; is a regulation of ubiquitin-protein transferase activity
Child terms with annotated genes: negative regulation of ubiquitin protein ligase activity (4)
Aspect: biological process
Evidence codes: ISO sequence orthology; ISS sequence or structural similarity

Genes annotated directly (3):
- Fbxo5 (F-box protein 5): acts upstream of or within, ISO (happens during meiotic cell cycle phase) PMID:17190794 | involved in, ISS; ISO
- Abl1 (Abl proto-oncogene 1, non-receptor tyrosine kinase): acts upstream of or within, ISO
- Dtx3l (deltex 3-like, E3 ubiquitin ligase): involved in, ISO

Further genes annotated to more specific terms (3):
Mad2l1, Mad2l2, Usp44
